Gene set: Symptomatic dermographism
Species: Homo sapiens
Database: Enrichr library DisGeNET
Set type: genes associated with a disease
Resource: https://www.disgenet.org

Genes (9):
IL12RB1, TNFSF15, IL12A, MMEL1, TNPO3, SPIB, SERPING1, IRF5, POU2AF1
